ACE inhibitor pathway
Homo sapiens, Harmonizome dataset WikiPathways Pathways 2024

Link: https://www.wikipathways.org/pathways/WP554.html
Set type: pathway
Association: protein-pathway associations from curated pathways
Measurement: association by literature curation

Genes (17):
ACE, ACE2, AGT, AGTR1, AGTR2, ATP6AP2, BDKRB1, BDKRB2, CMA1, CTSG, CYP11B2, KNG1, MAS1, NOS3, NR3C2, REN, TGFB1
